Organism: Homo sapiens
Source: GTRD 20.06 (part 2 of 3)
Method: at least one ChIP-seq meta-cluster of the factor in the promoter, -1000 to +100 bp from the transcription start site

Bound genes, continued:
ENSG00000273084 CATIP-AS1 RN7SL346P PLSCR4 BBIP1 CBFA2T2 NPLOC4 NAV3 ENSG00000234614 CCNB1 SF3A2 DPY19L2 PRSS27 ENSG00000270607 CTNNA1-AS1 ZNF227 APBB2 ARC RNF122 ZBED5-AS1 HBP1 ENSG00000226200 CCDC169 EIF5A ZNF696
SMIM10 DCBLD2 MSX1 ENSG00000259349 CPSF3 RABEP1 AL162311.3 FER1L4 ELOVL1 SKI PHACTR4 ART4 ANLN ECSCR VPS26A TMEM184B RNASEH1 TPK1 RNF34 NASP APC CIC ADAMTS1 NLRX1 ZER1
CIMIP6 ENSG00000271538 VPS35 SAFB2 ZDHHC17 ENSG00000169093 GABARAPL2 TMEM101 POMP ZCWPW2 ENSG00000254678 ZNF226 USP6NL IRAK3 MLEC TUBA1A ENSG00000272524 SEPTIN11 PTPN1 FRMD8 PEX16 ABCB6 BACE2 TGIF1 MRPS14
MAPK7 ZBED5 ZNF879 CLDN14-AS1 ZNF768 DCAF11 OSBPL9 HMBS CPNE1 AC012358.3 RCC2 OSBPL5 ZFAND2A FOSB AL109741.3 SH2D3C ENSG00000200084 DNAJA2 ASB1 WASHC5 EIF1AD USP45 APEH TPM2 FCHO2
ANGEL1 SLC25A29 LTB4R ENSG00000228175 AC242426.2 CREB5 C19orf48P HLA-DPA1 GALNT18-AS1 MYL11 DYNLRB1 PSMG4 TMEM44 VPS29 HTT TFEB ENSG00000260526 BRCA1 TP53 RNU4-86P ADGRF5 RXFP4 AC002310.2 FEN1 SNU13
LBX2 VCPKMT PDZK1IP1 FAM162A CSNK1G2 OLFM2 GPR162 DNASE1L1 FO704657.1 DDB2 REX1BD FAM216A CASTOR1 RBM12B-DT ERMAP ZDHHC5 PTBP3 RFX2 CSKMT AKR1D1 TMEM132A MAPK6-DT GTF2H5 VWA5A XPC
LOC101928893 PLPP5 EPHA4 DPY19L4 GNAI2 DGAT2 ENSG00000247735 SHH ATP6V1A NCOA4 FERMT3 IFT22 ATG16L2 FBXO5 CXCR6 ENSG00000229862 CETN3-AS1 AGPAT2 JUP OSTM1 ZBTB41 GDF15 TAMM41 PTGR2 LTA4H
ZNF791 RPL7AP60 AP001412.1 BRSK2 RNF14 CDKL3 TZMP1 ZMAT3 PSMD5 PDE9A HDGF COQ8A UTP6 NEURL4 PPP1CB TNFSF18 TAF4 R3HDM2 AF129408.1 AL590822.1 DCTN2 H1-0 IFT25 CNPY2 ENSG00000267733
RPL39L HCFC1R1 ARPC5 CCDC7 CARD8-AS1 PRKAR1B POLE NRCAM ENSG00000231793 TNFAIP2 STARD10 H2AZ2-DT SLC28A2-AS1 PMS1 POLR1E BRME1 PNPO PSMD14-DT BBS7-DT CBL CYTH1 ZFYVE16 RBM14-RBM4 ENSG00000234690 PPP1CA
LSM2 ENSG00000258531 KRABD2 PTGFRN CTU2 ENSG00000238123 HDAC9 RPL39 NBEAL1 FBXO22 PIP4P1 ZNF84 AMMECR1 ATP10D LATS2 TMEM158 TENM3 KIF18A DCAF12 RAET1L PPP1R2 WDR76 RAET1K CCDC32 AC008572.1
ZFX DMXL1 SLC46A1 CSRNP2 AC016831.1 SYPL1 VCPIP1 IDH1-AS1 AGTPBP1 CCRL2 SPATA1 ELOVL5 CNOT11 LOC105378482 RABGAP1 PGAM1 PLAU GCLM TTLL12 LINC02541 NPW MTF1 ZNF674 DIXDC1 XRCC6
ZNF669 ANKZF1 TM4SF1-AS1 ENSG00000279613 RBM23 AC010761.6 AL355310.1 HSPBAP1P1 DLL1 GNGT2 PABPN1 BACE1 SWAP70 IKZF3 JMJD8 ZNF839 UBA1 HILPDA AC126696.1 DNAJB11 ANPEP PAXBP1-AS1 LRP10 PPP2R5D RTN4
DERA IQUB SDK1 CCND1 ZNF225 TNFRSF10A ZC3H11A H3C12 KREMEN2 NAIF1 BCORL1 ENSG00000261067 TIMP1 NEMP1 ENSG00000227014 DHX38 CPD CHMP7 MISFA MIR3180-5 FAM86C2P TUSC2 GCFC2 NDUFC1 KLHL8
AL353622.2 LINC01629 UBLCP1 ALG8 GP1BA ARFIP1 PEDS1-UBE2V1 AC133552.5 NOP2 PDGFRB MIR583 TRMT2A RNF31 SLC2A4 BLM CAMSAP1 MDH2 PHPT1 H2AC17 POLE3 FAM161B PIGZ ADAM9 ZNF211 SIPA1L1
LOC101927702 ATP5ME CSRNP1 MSMO1 GLRX5 XRRA1 PRKRIP1 SPART TP53I3 ZNF821 ABCD4 ENSG00000279048 LRRC14 DGKD KLHL6-AS1 MAP2K2 FAM174C HOXA9 TP53INP1 RNU5B-1 TMEM105 LIG3 MAP3K8 MIR22HG RAVER2
DYRK1A MIR7845 ARHGAP18 PLPP6 SLC2A9 CC2D1A ERCC4 TRAF4 EIF3B RAB22A DDR1 BTN2A2 MRPL24 DHODH ENSG00000226756 COX6CP5 LOC100505942 SRRD ENSG00000251537 SLC35A4 ENSG00000233396 CCDC51 PRDX3 SLC4A11 ROCK1
SLC35E4 TAB1 LENG8-AS1 ATP5IF1 WARS2-AS1 CKLF-CMTM1 ORMDL1 XPOT TIPIN MPPE1 PDIA4 GAN ABCD3 ENSG00000253618 TEX22 PSEN1 BTD ENSG00000228274 FBXO28 TIMM17B ASPSCR1 ENSG00000259717 WDR12 LSS PDGFC
TFCP2 ZBED11 AC013436.1 SNAP25-AS1 NACA AC025754.1 UBA6 SPATA13 SMARCA4 LIPT2-AS1 AL033528.2 GNRHR2 PRKCZ PDIA5 ENSG00000064489 ARPC4 E2F8 TRAF7 QPCTL MIF AL080276.2 RRP12 DEMA1 MAP4K4 GPER1
HRH1 AP5B1 ARHGAP31 SERINC3 LINC02226 ENSG00000268230 MIR661 JOSD1 DDX47 ANKMY1 TMEM9B BYSL PSD3 METTL4 MAU2 XRCC5 ADAR MGA LINC01778 MIR4754 ENSG00000265794 GXYLT1 ENSG00000280233 PDHB PANX1
POLR3H AC135048.3 PIR TMEM267 P3H3 ENSG00000257830 CYRIA SMG1P1 MTRFR CCDC86 IRF2-DT FPGT ITPR1-DT AC087521.3 TTC14-DT MARCHF10 AL357314.1 SOCS7 GOLGA2 JUN PGAP2 MCRIP2 ENSG00000274430 ENSG00000256377 LAMTOR2
IKBKB-DT H3-3B NUP50 SUMO1 MRPL52 CAMK1D NEU1 BCL9L UBR4 GLI3 CNEP1R1 ODC1 WTIP STARD3NL SDHA TSPAN18 ZNF318 CNOT3 NUDT4 ENSG00000258082 SNRPD2 MIR3190 FBXL2 MTND1P15 RPS15A
SGO1 ENSG00000259522 MIA3 NFIC KLF16 ETS1 FUS ENSG00000237797 SLFN5 WDR19 REEP5 RTEL1-TNFRSF6B TNIP1 SEPTIN7P1 HYLS1 HARS1 MRPS9 PCID2 UBE2E1 ANKRD18B AC010336.1 NUFIP2 LOC100507250 MEAF6 CCDC9B
IFT140 ENSG00000255517 RRP1 HSD17B1-AS1 WARS1 SLC7A2 CASK CELF6 ACER2 TMEM200B C19orf53 TENT4B RPL5 WNK1 CCNY LINC01460 MYO10 MDM2 MRPL33 GRWD1 BEND6 RTN4RL1-AS1 LINC01962 SLC1A5 TAF10
ARMC10 AC090617.1 TEAD2 EPCAM PLXNA2 FLVCR2 TYW1B RNVU1-21 HNRNPF DUSP4 ZNF497 PEAK3 B4GAT1-DT VCP EEF2KMT SLC60A1 SHC4 PPP2R3B SACM1L PMS2 EIF2AK3 IQCN LOC100996660 PTPN13 ZFP36L2
AGO1 TRIR TSC22D1 CCDC97 MAT2A SLC38A2-AS1 AC078850.2 EP300 DDX19A SLC39A13 MLH1 ENSG00000188185 RAD23A ENSG00000260992 ZNF7 AC005786.2 CFLAR STK35 LMAN1 PCM1 IL18R1 LOC105372988 ENSG00000245261 CLNS1A ANKRD11
ECPAS PGLS-DT AL353708.1 STX1B EIF2S3 GPR146 UFL1 TMEM208 TPM1 SYAP1 ANKRD37 GON4L KIFC1 SAV1 EPHA1 WASL THSD4 PLCD3 PEAK1 FAM241A PPAN-P2RY11 OTUD6B OAS3 LINC03146 LRSAM1
CMIP BRAT1 SERHL MIR4531 PISD IRF1 ZC3H12C ENSG00000281311 EML2 MBTPS1 ZNF613 CCSAP LOC124901355 ARID1A ENSG00000251003 TNS2 PPP6C CD70 ENSG00000254601 SEC14L5 LOC105371430 ALG12 IMPDH2 NUDT14 PRKG1-AS1
VPS13A UBE2J1 AFG1L CD276 LATS1 TPI1 COX19 MORN2 ENSG00000251322 UVRAG BAZ2A POU2F2 ATP6V0D1 DDX52 DYNLT4 NFKBIZ NOC3L ENSG00000277108 MOB4 MAP3K2-DT CMTR1 LYSET BZW1 RIGI OXA1L
LUC7L3 SNORD42B ENSG00000267416 MYCBPAP ORC4 TBC1D17 XPO6 AL359636.1 METAP1 GSTO2 TMEM65 ZNF143 BARD1 ENSG00000279114 RNF144B GBX2 P3H1 CD58 HIF1A SCOC DNAJA2-DT BCLAF1 RB1-DT SNORD3D DNAJC25-GNG10
ENSG00000267340 DNAJB9 FOXS1 ZNF542P INKA1 GPRIN1 ENSG00000279789 ENSG00000274121 TTC9C AC024559.1 NACC1 ENSG00000232504 AL392046.1 PIP4P2 TECR POLK CRADD MYC POLA2 VPS13A-AS1 PIK3C2A TM7SF2 H2BC17 CUTC NOL12
CTSE SLC43A2 ELOA-AS1 PC RMDN2 LINC01844 RIPK2 ADGRL1-AS1 CYP20A1 ZMYM1 TTC12-DT PLEKHA4 GPHN PTPA TEX261 AURKAIP1 SZRD1 TRIM66 PBRM1 USP11 TMF1 ERCC6L2 MSRB2 PLEKHJ1 SLC22A5
CYC1 PLXDC1 NUP214 NEURL3 MSL2 HTRA2 DZIP3 ATG10 ENSG00000230021 CHRM1-AS1 DYNC1H1 MYLK METTL15 LINC01366 ENSG00000227775 NEPRO-AS1 SLC25A3 SIGIRR PHF3 CHCHD7 SRI CEP170 RALGPS1 PPID DLL4
BTAF1 PSMA5 HHEX SLC25A20 AC106789.1 HSPA4 SMC2 MED20 LRWD1 ENSG00000257839 POLD3 ENSG00000277460 RIC8B AL162386.2 PCOLCE-AS1 MRPS18C AFG2B SFXN4 IQCB1 AP004609.3 TXN2 CEP41 SUGT1P4-STRA6LP NOCT IRF2BP2
RNU5E-6P PIGO PTGES3L DDX59-AS1 HLA-E CEP83 PSMD7 RBM18 ZFYVE19 SCAI RNF13 UHRF2 COQ6 TRIM32 BOLA1 PAQR8 LYSMD1 MIR6090 FAM149B1 LINC02453 TMEM165 CCDC9 TXNL1 SIL1 KSR1
ZNF526 LOC389199 SEC23B DNAJC3-DT ZCCHC7 LCK CNTRL AP002433.1 KDM4B SNORA21 MYO18A P2RX4 ZNF343 PRNP ING3 NOVA2 PRKAG3 ACVRL1 ZNF280D VEGFC KIF18B PRUNE1 AC019254.1 MYCBP ENSG00000105793
HIGD1A OTUB1 SSTR5-AS1 DDOST PMS2CL XPR1 GBF1 PDXDC2P ENSG00000249249 RETSAT C12orf76 OTUD4 PITPNA NUMA1 PHLDB1 NOVA1-DT DUSP11 ENSG00000263620 C2CD3 MDP1 TP53RK SPAG4 DUX4L34 ORC6 SLC38A12
ULBP2 NEK10 LOC105372705 GDF9 PEMT S100PBP R3HDM2-DT ZNRF3-AS1 AC131212.1 SLC25A19 ENSG00000280035 RXRB MATCAP2 POP5 RGS10 USP2 ENSG00000248278 ENSG00000245904 NDUFAF8 PRKD3-DT SRSF7 ENSG00000272916 HELB SLC37A4 GPHRA
GLS MMS19 MIR615 ENSG00000159216 APH1A AMIGO1 NDUFA7 THAP2 TIMM10B RPRD1A POLR1HASP PSMD8 ENSG00000204403 OSGIN2 LOC105370047 HLA-DPB1 PI4KB PRKD3 RTKN TRIM4 SKA1 SRSF10 MYL6B DYNC1LI2 ZNF426-DT
CD47 CDCA7L RCE1 GCKR CAVIN3 EYA3 COL8A2 LOC388282 PRKAB1 SNX21 TEX264 LOXL2-AS1 NOP10 RPP38-DT FTH1 AP005329.3 ENSG00000133961 SNRPF PSMG2 ZNF304 ZNF341-AS1 MIR5588 RCHY1 RNF207 USP16
TTPAL ALAS1 HIRIP3 ENSG00000255921 LOC124900339 TRUB2 LRRC71 AC090607.5 PITPNC1 PTPDC1 MRPS35 IFRD1 HEATR4 ALDOC ADCK1 NYAP1 DYNLT2 CHAF1A CACUL1 ALS2CL ATP7A HMBOX1 USP9X PRMT5 MGAT3
NT5C MRPS21P8 PABPC1 NUDT16L1 AC079313.2 KIF9 RAD51-AS1 GEMIN6 SCNN1A PTGES2-DT JAK3 ENSG00000260170 EIF2B1 SEC1P SPPL2A IL6ST-DT ANKRD26 MAK ENSG00000254779 LSM12 YBEY FANCG TXNL4A HBS1L RALY
THAP5 FAM174A-DT PFKM ECSIT DSCAML1 AC091588.1 FBXO6 KAT2A BLOC1S4 SH3KBP1 ALG13 SLCO2B1 NCK1-DT ANAPC13 KCP LINC00629 CUTA AC068987.2 UACA ARHGEF11 AKT3 SLC16A11 SAR1A HSPA2 CLDN12
DSTN YPEL5 ENSG00000237276 ZNF705A HIF1A-AS3 TOR1AIP1 KCND1 C1QBP ASXL2 CNP MRPL35 LOC124907725 HGH1 PCDH9 MCEE CA5BP1 TGFBR2 SHPRH AC020910.5 AFTPH BCAR1 TNFRSF10C CCDC71L ENSG00000270177 ENSG00000278144
RPS27A GMEB2 NUDT18 FAM111A-DT PLBD2 SEC23A ATF4 ZNF425 MFSD11 MYPOP CREB3 CLASP2 AP000757.2 RBM17 SNHG31 TSLIG1 ELFN1-AS1 NFKBIL1 SBNO2 THOC1 ZC3H3 CDC42EP2 PRPF19 TNFSF10 STX11
STX5 ENSG00000279939 SBF1 BTG2-DT MIR4512 SLC46A3 APOM GSR EEF1AKMT3 PPIE ENSG00000260219 WDFY2 CLK3 LIX1L-AS1 CLHC1 LINC02614 SAMD11 EPM2AIP1 UBA3 GTF3C1 HMGB3P22 TRAJ7 METTL26 HIRA FAHD2A
SERHL2 MIR4710 PXK IL5 ADAMTSL1 GIT2 HEG1 SPECC1L RAB2B ANP32E MIR584 PDCD1LG2 MRPL51 HES4 TFB1M REL EHBP1L1 DPH5-DT RNU7-27P RAP2B CAND1 ENSG00000229766 SRXN1 RINL RCCD1
BCAT2 ENSG00000229582 DLG1-AS1 ADAMTS3 THRAP3 MAD2L1BP SLC38A10 PQBP1 PTGES3L-AARSD1 ENSG00000273015 TMEM69 COL9A3 MIER1 JAG2 AKAP13 MEDAG AC127522.1 TRAPPC4 ZFP36L1 AC100778.3 PBX2 ENSG00000249494 LINC00656 NQO1-DT HCP5
RAD21 SLC9A8 NSRP1 UBE4B AL137856.1 HERC4 PKIB BCDIN3D-AS1 ENSG00000231881 RIPOR1 LINC00454 BLOC1S5-TXNDC5 PREB CISD2 BICRA-AS2 CAPZA1 ATP6V0E2 ACTR2 VASP HSPB9 SFXN5 SEPTIN4 SNIP1 HP1BP3 MFSD12
LOH12CR2 HMG20B SLC66A2 PIK3R2 CYP2R1 ZC3H7B ENSG00000275674 ATP8A1 POGK SYP EMP2 FAM229B RAB35-AS1 MANF ENSG00000228801 HDAC7 ARPP19 AC064836.3 TREX1 KNTC1 CCZ1 HMCES GGN KAZALD1-DT BRD2
TUBA4A MAK16 GVQW3 F2RL3 ENSG00000214796 DUSP10 RNF141 ZDHHC7 COA7 NAA38 NUP155 GSS LINC01126 RSU1 ZCCHC10 UBE2G2 CHKB CCNF PIGC MIR100HG CLN8 CCDC137 CLEC16A HOXD1 AP1B1
ENSG00000279447 KYAT1 EDF1 MARCHF2 ACAT1 LINC01431 RBM4B CIAO2A BMPR2 PPP1R14B-AS1 IKBKE LINC02757 ENSG00000224167 MIPEPP3 TAF5 TFIP11-DT ENSG00000196605 KARS1 COPE CLSPN ENSG00000268133 PPP1R3E HSD3B7 ANGPTL2 ARL5B
AP1S3 TMC1 ENSG00000250222 TMEM72-AS1 UBE2M FANCA MAPT-IT1 ZNF628 SLC29A1 CIRBP ZFYVE27 RFX5 COL6A4P1 PCNP KLF2-DT HADHB PVR LMTK2 CHTOP Z99774.1 RPP38 PPP2R1A DNAJB4 TXNDC17 ENSG00000283563
CHTF8 ZBTB25 DRC4 CDC27 SLC2A1-DT MYBBP1A AL020997.2 CXorf38 PDE4D TIGD2 AKR7A2 SETD3 LINC00910 STUB1-DT FOXC1 HMGCR LINC02098 PA2G4 KIAA0513 NAXD RMDN1 PAK1 ENSG00000248925 AHCTF1 USP10
UGDH-AS1 SHOC2 ANKRD13D ADAMTS9 NDC80 AL354919.2 CSNK1G1 INTS5 SLC12A6 NMNAT1 HECW2 HSD17B12 ANKRD33B CENPBD1P MTIF2 EID1 PMM1 PSME1 USP15 SOCS1 MDC1 EIF2B3 CALU AC103724.3 TFG
ENSG00000273432 RHEB DAB1 AC099811.5 TRAF3IP2-AS1 PHIP ENSG00000243193 COPG1 MED13 FCHO1 LOC105370532 ZMAT5 NPHP3-AS1 VGF NDUFV1-DT IL17RC ZNF426 PARD6A C22orf23 ELK4 SMASR ROGDI NAA20 PCAT19 AC108142.1
BCAR3 PLD1 RALGAPA2 OLMALINC LINC02709 TTC39A MSR1 CEP72 ETFDH TMX1 TIPE1 COX15 NXN NDST2 PLD2 CCNT1 HOXA6 PDK2 RELL1 SMCHD1 MZT2B LRR1 C1S GAK PELP1-DT
MIR4522 CISD1 BLTP1 MIR6089 SEZ6 WDR25 SMPD4 CALCRL ENSG00000236200 PTMA KLF11 CDC25C NSMCE2 ARHGAP23 XPNPEP3 CCP110 H2AC10P ENSG00000249673 MIR449C DCXR STT3B TUBB6 ICAM2 WDFY3 MIR4519
SPG21 LGALS1 MACO1 AFG3L2 SLC49A4 ZNF446 RINT1 ANKHD1-DT SNX27 UGDH GCC1 ENSG00000224367 ENSG00000255292 CAGE1 ENSG00000261420 MRPL14 IDE FAM219B SPACA9 BCL2L12 ENSG00000272205 ZBTB35 RND3 CDK19 RALBP1
SRSF2 WWC2-AS2 CEP70 TRMO ATP8B1 LSM4 TCF7L1 SON PLEKHF2 ELMOD2 RNF139 SMG5 TUBA1C AC011731.1 GZF1 AC009093.6 MRPS23 GLS2 SUGT1-DT AC004832.5 AC243829.1 GFUS AC087612.1 MTTP DCAF13
GGCT AXIN2 TRIM2 PTGER4 LRRC40 GPATCH4 RIOK1 ENSG00000255508 CD2BP2 GRPEL2 CCDC12 TSPAN15 RABGAP1L NDUFB6 AHDC1 MED25 DESI2 TPM3 BCR TRMT44 ETNK1 DDX49 SOX7 TICAM1 AKIRIN1
LIMK2 KRT15 ZNF513 ENSG00000239523 LINC01013 TRD-AS1 PIK3CA ENDOV PATL2 TSPO LOXL4 NME1 ANKMY2 ASCC3 MAPKBP1 USP3-AS1 ARHGEF17-AS1 APOL2 SPIRE1 EMP3 CCDC134 FBXL7 ABHD17B SLC33A2 RANBP1
FAM227B NUTM1 DAW1 SFPQ ENSG00000231188 FGD5-AS1 AC024909.1 ZNF620 KDELR2 RPL10A CFAP69P1 ENSG00000258704 TTC21B SLC31A1 FASN PRMT3 KCTD11 ERP29 STKLD1 RN7SL525P CMTM6 NFE2L1 IMMT OXA1L-DT NDUFAB1
FBN1-DT PLEKHO1 ENSG00000276089 PPRC1 FBXO24 TMEM214 B4GALT5 GLUD1P3 AC008764.7 RBBP4 PEX11B DNAJC25 RPS4X DEPDC5 NAPA PAWR CD9 PHLDA2 PARP6 LOC101927993 MEF2D TNFRSF10D CACHD1 TAF9B AC011455.1
MTMR4 ARSK MAPKAPK5 RNF38 LYRM9 SNAP23 RNU12 ITGB4 MPP3 VTI1B OXCT1 AC006159.2 AC114488.3 NDUFAF6 C2orf42 RTN4IP1 MIR6790 DPY19L3 NUB1 SLC2A1 KANSL1 DNAAF10 CABIN1 MPG LRRC42
MIR3180-4 SLC30A5 FDXR ITGB3BP FAF1 ZNF444 NRIP1 ENSG00000256646 USP39 FBXL18 ATP2B1-AS1 PIP5K1A CKAP4 KLHDC9 CEP120 AL031432.3 SMIM36 PRKCH-AS2 ENSG00000257477 CASP9 BAALC UHRF1 TJAP1 YRDC AL157392.4
KRT8 RGS3 NALCN RGS5 MVK GUCD1 ROBO4 ESYT2 ENSG00000251445 LINC02722 SEPTIN7P2 SSU72 NFYC DELE1 UQCC3 TRMT112 CRELD2 C5orf24 PDXDC2P-NPIPB14P NCOA7 MIR5787 USP36 RPL37 SRPK1 TMEM237
AC009093.4 CDK6 LCLAT1 CNOT8 TMEM223 NCSTN PRECSIT OAZ3 SH3RF1 AC025262.1 LIMS1 ZFHX2 ENSG00000283515 AL162258.2 SH3BGRL3 ENSG00000245322 MMP28 AKNA IL23A KRTCAP2 GTF3C2-AS2 SACK1E HDHD3 SPAG1 HSPA8
THUMPD3 STYX CDKAL1 ENSG00000261553 DNM2 NUDT21 C3orf18 ENSG00000224086 MEX3C MIR4727 ORAI2 THAP10 RPS14 RUNX1T1 GTF2F2 ZC3HC1 CYTL1 IL1R1 KIAA0930 SSB SLC7A5 POLDIP2 ENSG00000271853 NDUFB7 GIMAP1-GIMAP5
PSMD12 BX284668.6 CTSV MALL PSMG1 ENSG00000258186 KLF2 ANXA2 CTNNA1 POLN ZMYND8 DHX34 RMRP UBR7 RNU4-1 C2 SNORA16A AC137630.3 AC020765.2 PIPOX MIR616 MAPKAPK5-AS1 ENSG00000206145 GIMAP1 CFAP99
SLMAP PCGF3 LINC02774 CYBC1 MRPS5 FBRSL1 ENSG00000248288 ENSG00000266969 ENSG00000242073 DUX4L17 CCDC169-SOHLH2 DYSF CAPZA2 ARB2A MIR1538 DPY19L3-DT RPS17 WTAP EML1 MKNK1 RBM8A RGL1 ENSG00000227543 ANKK1 EDEM3
AKAP12 INTS6L MAPK6 ENSG00000198106 TEN1 PKD1P6 SH3BP4 RNF123 CHST12 TENT5B NUP58 SNHG20 ITGA7 KANK3 RAPGEF5 RSF1 GOSR1 KATNIP AC083843.2 DYNC2I1 DNAL1 FAM53A SLC8B1 ENSG00000255198 TSPAN1
H2BC8 ENSG00000205794 STK32B AC005253.1 TPR SGCE P4HB ZNF547 SRRT GTF2B ZNF383 BEGAIN ENSG00000258376 AKAP8L TEDC1 ITFG2 ZSWIM3 RRP36 AC013451.2 TSTD3 ENSG00000253695 MKKS TMPPE ZSWIM2 PPP2R2A
RSPH1-DT PDIK1L MRPS27 SLC35B2 CAMTA1 RFXANK MGST2 LINC02739 LOC107984643 SLC1A3 DHCR7-DT ZNF414 SLC35A3 AC004895.1 ACTR3 ZNF574 ATP6V0E2-AS1 PPP2R3A AC022182.1 EFCAB11 CHSY3 SEMA4C SCARNA13 PWWP3A RBM26
ENSG00000226853 RPL13 OST4 ENSG00000197912 AL023881.1 PTCD3 AC004832.4 SH2D5 SOCS5 IER5 DKK1 PHF21A MIEF1 NCAPD2 AC008897.2 PNN CCDC59 HECA KIAA1671 UBE2W KANK1 PRC1 PRXL2C NTMT1 BECN1
MICAL2 FZR1 AC211476.2 PARP12 PJA2 GINM1 AC017083.1 PTK2 POLR3D C2CD4B CPLANE1 HNRNPA2B1 ZBTB14 STMN3 BMP4 ENSG00000256825 MAP4K3 IMPA2 POR AC008686.1 TSC2 JTB MITD1 TMEM18-DT ANKRD9
IGDCC3 LUZP1 AL450992.1 SELENON PIERCE2 AC004771.4 CENPA SPRYD4 SLC2A11 PRRT3-AS1 GSKIP SELE TTC14 RAPGEF3 MARCHF7 USP34-DT SIRT4 TBC1D23 MIR5087 FIBP AL160291.1 ETV2 DDX21 CLP1 ARHGAP28
AC005332.1 NUP35 ENSG00000259687 UBD NSD3 WASHC3 CDC45 ATL2 ENSG00000259275 KIF17 DNMT3A PPHLN1 ENSG00000237854 CYB5B STAG1-DT SLC25A45 RIOX1 GSE1 RABL3 ZNF615 ENSG00000267144 H2BC13 TUBB3 UBALD2 CENPN
GMPSP1 MSH5-SAPCD1 XRCC3 MOCS1 NUCB2 ZNF280B LARP1B ENSG00000280155 AL023806.1 ENSG00000267858 COX17 MYO1B-AS1 SND1 SVIP FAM219A CCDC190 VARS2 ANKS3 C1orf105 NDUFA11 TMEM38A FRMD6 ZFC3H1 PTCD1 VCF1
LOC124902280 ENSG00000260156 PLPP1 CNIH3 SPAAR SHISA4 FAM220A AL645608.1 ENSG00000229782 IRF3 AC245052.1 BLTP3B-DT PIGT VEZT RCC1L TEAD4 SLC66A1 PGS1 UCN2 AP001269.4 LIPG YLPM1 MARCHF6-DT AC126763.1 GPR199P
SNORD27 ATG9A ARHGAP24 NUDT2 DCTN5 WHR1 FIRRM PRPF39 DPY19L2P2 ENSG00000258465 BRIX1 AKT1 SLC41A2 ABCA17P CFAP96 NUP133 ZNF852 LOC389602 WDFY1 CENPX ENSG00000246982 POFUT1 ENSG00000279161 TRAM1 LOC100129434
DOC2A PCBD2 PIK3CB PHF5A ENSG00000279093 CCT3 GSTP1 VPS37A TRIM65 CBLL1-AS1 AP5M1 AC008635.1 TOE1 CNNM3 RPL31 RPL32P3 DNMBP CDC40 SELENOT PSMG3 WIZ GDI2 ERAP1 CHCHD10 STK11
AC104667.1 ENSG00000280186 POLD4 SOX12 CHMP2B TMOD3 PIERCE1 PRR29-AS1 ZNF688 ACTB ZNF341 GHRL CTSA CXCL11 CFAP20 LTBP1 ZFAND4 CTDSPL2 EXT1 ZNF319 PPP4C HNRNPUL2 B3GALT4 DIAPH1-AS1 PEG10
CDKN3 CSTF3 CTSB ENSG00000224467 FBXO42 MRPL40 PHKG2 ENSG00000111671 DHTKD1 C1orf74 CSE1L-DT ZNF702P SREBF2 LTK ENSG00000145979 HOMER3 CEP131 APH1B EMC1 CRTAP ENSG00000279584 IP6K1 ARL4D WSB1 CCNG1
IQCE SRCAP-AS1 FAM120AOS ENSG00000280377 SNORD101 GLT8D2 RUBCN ECD GNAI3 ERCC6 VPS35L DNAAF19 GULP1 NME2 IFRD2 UBE3A ENSG00000177337 BHLHE40-AS1 MIR760 IFNAR1 DENND6A-DT PLEKHO2 DHX35 CCL2 ENSG00000260443
LOC100506235 PSMA7 LMF1 SPAST ITGB1BP2 RGS2 HK1 TMEM18 AC105137.2 PLRG1 MAF1 AIRIM TOR2A RBM25 DDX5 MYEOV SLC38A4-AS1 PELI1 RNASEK ANGPT2 ENSG00000240875 CYB5A XPNPEP1 PLA2G6 ENSG00000268858
XYLB JPX ENSG00000279227 OSBPL11 KCNT2 KAT6A ENSG00000279140 RBM5 CA11 ZNF148 LOC100422497 CLIP1 TMEM219 MTG2 SYNJ1 AMANZI NDUFB10 DNAJC17 RNF26 ENSG00000272086 CLEC2D ZKSCAN2-DT EHD2 ENSG00000275198 SDHAP4
RNF213-AS1 CSDE1 AL596094.1 GOLPH3L DBIL5P GFM1 ZNF878 MIR219A1 ENSG00000163156 MIR5695 ERCC6L2-AS1 CREB1 BATF2 PAXBP1 SLC35F5 GTF2H4 MRPS34 DBF4 MRPL55 TMEM39B ANKRD46 AP000894.4 RHBDF2 ACBD5 AL645939.4
NSMF LOC124900275 MLLT6 ENSG00000224579 UGCG RPAIN SUGT1P3 HMGN1 ATXN2L KIF11 ALG14 ATXN10 AC015849.2 LAMB2 ENSG00000279306 ABHD14B CDK5RAP3 IL17RE FAM120B HYCC1 MINDY1 CCAR1 WDR75 CEP68 RIN2
ENSG00000253390 ZNF337 GPCPD1 PDSS2 BAIAP2 PIP5KL1 IPO4 ENOX2 ENSG00000223734 GET3 SLC48A1 CORO1C TROAP RPL34-DT AC087388.1 TPRKB COPS8 MINPP1 CCNT2 MGLL MIR3165 TMEM115 LOC643014 SLC19A1 TMEM102
COL9A2 SLC35E3 NMD3 DPM2 SNAPC4 CCDC28B ENSG00000262067 IKBKE-AS1 SLC25A1 EBAG9 NPR1 EBF4 IL10RB CARD10 SPDYC TYW5 MECR ACP1 ENSG00000227540 MCU ENSG00000267375 SLC25A51 KCTD10 FBXL19-AS1 ELF2
IMPDH1 HTT-AS SLC38A6 ICE2 HPS4 RHOJ ZNF687-AS1 GPAA1 NPHP3-ACAD11 GUK1 CAT PRMT9 DPH6 DDX23 EIF4A2 PLEKHA6 ENSG00000167807 PLAUR SLC9A6 LINC02166 RNF149 YTHDF3 ENSG00000261595 LMNB1-DT ZSCAN30
RUSC1 BUB1 UBN2 FPGS NR2C1 PPCDC GARNL3 ENSG00000111780 BAP1 ITGA11 PAPSS2 NOL4L PXN ADM THSD1 MCF2L2 LOC101929494 ENSG00000256100 GNPAT HPS3 KIAA0753 ENSG00000244513 RUSC2 MAP3K11 ATRAID
ABR HOOK2 ENSG00000283321 TFE3 SAXO5 TMEM150A CCAR2 ENSG00000253266 AC099541.1 NOP58 LOC101928796 MIR216A TMEM234 CEMIP2 RNASEH2C NEK11 FNDC11 CDS2 NEGR1 CDH5 VEZF1 YEATS4 DUSP5 RPS6KA2 ANTKMT
SLC25A46 CEP350 TESK1 HM13 KHDC4 SRRM2 SMIM19 RPS6KA3 MCCC2 GSDMD CAMSAP2 PPM1F CNOT1 SRP54 FXR2 HDAC10 MAPK11 TRPM7 RPS25 BMP2 SLC1A4 RNH1 GPSM3 STAG3L3 CLASP1
PANK2 MAP2K1 ABCC2 TSEN34 C11orf71 EAPP MSN UTP25 COPS7B AL135905.1 RBM22 POM121C ENSG00000226864 ENSG00000233766 NRARP RTRAF GNL1 NMT1 ISY1-RAB43 SPCS1 RNU2-17P ENSG00000271099 NDUFS5 CALCOCO2 SLC25A23
STK38L RAB14 MYO5C C2CD2 XIAP TMEM42 ENSG00000237021 LIMK1 WDR1 LOC101929566 CIMAP1B LINC02104 RAP1B ENSG00000271040 RCOR1 MAP3K2 TMEM35B HERC5 TRAPPC6B IFITM3 FAM76A BUB1B GLA PLEKHA8 PHTF1
PDCD6IP ENSG00000261431 EEF1A1P23 P4HTM VPS33A ZNF41 SRGN PLAG1 VASH1 LRRC51 MAGED2 ZNF587 ARFGAP1 GABARAP CHAMP1 AC124067.2 ZBTB38 NRXN2 RN7SL144P RBIS CCDC167 ENSG00000279476 COX4I1 RPS18P3 CFAP161
CBX3P2 RAB5A BCL3 ISCU ZFAS1 ATOSB NDUFB9 IZUMO4 C2CD2L ENSG00000256196 SENP3 ENSG00000239332 GDPD5 SNAI1 CTSH ENSG00000267395 DUT-AS1 ATP5F1B MBTD1 SYMPK PRMT7 UFSP2 VPS13D MRRF MRPL34
MLF1 PFN1 UAP1 MAP4 CNRIP1 C1orf122 PYCR1 KIAA0825 ZNF232-AS1 AC012676.3 PLOD3 CES2 SLC66A2P2 F11R AC021491.1 CGRRF1 ARHGEF16 HDLBP RND2 GPR161 ANKRD34A AL360268.1 LOC107985532 ZFP14 MMRN1
FDX2 PLEKHA8P1 TNS3 AC006116.9 C9orf72 LOC101927608 AL513211.1 ENSG00000280040 TRIM23 TOR1B CENPK FBXW9 COG8 STXBP3 LNCATV RNF8 TFPI2 DMAC2L ERGIC1 POLR3G SNAPC3 DRC9 AP000936.1 MDH1 MCM7
TDRD10 APBB3 FOXRED2 AVPI1 ELOVL3 AC023389.1 HEY1 PES1 GOLGA5 MCM8 RPS6KB2 FXYD2 ALDH1B1 LRRC23 ZNF175 WDR4 THBS3-AS1 H3C9P ENSG00000227110 PRPF39-DT AC011466.1 TRMT11 RAB11B MDK SLC35C1
KMT2E FBXO36 COG6 AC144450.1 ALPK1 VRTN GRAMD2B C1QTNF6 HS1BP3 SGIP1 ZCCHC8 SRSF6 C11orf91 KLHDC8B PDE4DIP SLC52A2 EIPR1 AC020900.1 SETD6 FUBP3 ENSG00000124224 TSEN2 AC090912.1 MAP1LC3B POMGNT1
ATP5MF TECPR2 STMN1 PPOX CRYZ ZC3H10 PDP1 LRRFIP2 AC008735.1 HIKESHI GPAT4 DCHS1 AL118558.3 METTL8 TNFRSF10B-AS1 THUMPD3-AS1 TRPM4 CCDC13 ABHD11 WWC2 PRDX1 SLC5A3 PPP1R8 WDR33 ITPKA
PPP1R18 EXOC3L2 H2BC11 ZNF326 GOLGA3 GNB1 AC142472.1 PIGF NT5E WDR97 ENSG00000280247 ENSG00000277427 SPATC1 TMEM179B ATP13A1 FOXRED1 LIN7C AC097372.1 RPN2 LMLN H2AC11 SMG1P3 AL353801.3 FAM89A DYNLT1
MED29 BAHCC1 ENSG00000278388 FBH1 CEP57L1 AC008149.1 PARVB TMED2 G6PC3 LOC105376805 WDR83 LOC105371062 ENSG00000226944 FIG4 CARD19 GCSH LAMTOR4 GPBP1 MRPS2 DTYMK ENSG00000229559 YTHDC1 RPL3 KIF20B PRORSD1P
CRTC2 MEF2C NUCB1 SLC2A6 PPP4R1 SPATA33 MBD6 VASN AXL CCN5 ENSG00000280607 ZZZ3 RP2 TMEM256 FBLIM1 ENSG00000230201 SAP30 EP400 KNOP1 ACHE RGS9BP GTF3A CDC20-DT MARS2 BST2
CRIM1 Z97205.2 RFESD PUS7 ZNF33B ZNF169 WDR82 RNVU1-2A C8G TMEM143 EVI5 MCRIP1 TRAPPC13 INKA2 ENSG00000270775 PLCD1 ENSG00000229167 AL360012.1 DHRS11 SLC15A4 CCSER2 XRCC2 STRADA CHMP4A CRYZL1
RABGGTB LINC02846 KDELR1 GYS1 AREL1 MTHFD1 SLC25A15 PSME3 ZFPL1 SLC27A5 VCL ENSG00000272146 PLSCR3 ANKRD1 ENSG00000280426 GTF2A1-AS1 ANKRD54 MBD1 MCAT ZC3H14 ZNF84-DT YAP1 TANC1 ATG16L1 RCOR3
SORBS1 BCL2L1 AC010201.1 CSNK2A1 MYO19 DNASE2 TTLL13 LINC01465 EMG1 ZNF646 LRRC8C-DT PTRH2 GHDC TDP1 SP1 RAB12 TMBIM1 CDCA4 POP7 SEPTIN4-AS1 CYB5D2 ENSG00000277013 SLC19A2 TRAM2 EEF1D
NECAP1 CACNB1 NCOR1 PRRC2A PHF1 AC092171.4 ZHX1-C8orf76 NDUFV2-AS1 RHBDF1 AL355803.1 CD34 ENSG00000257433 CREM CRYBB2P1 DPF2 ENSG00000261459 TXNIP RAPGEF6 PLIN3 HMG20A IFT43 LRP5L ENSG00000272933 RAB11FIP5 TCEA2
UCHL5 ANKRD13C-DT SLC12A4 ASH2L ATP5F1D RPS19BP1 MRPL49 KANK2 USP42 ENSG00000267530 C2CD5 RN7SL832P CYB561 RAD50 TMEM186 GID4 ZNF584 PHRF1 EEF1B2 BRWD1 APOL4 PTEN ENSG00000228169 PUM3 CDKN2C
CCDC30 NPC1 NUP42 TOB1 PAQR4 FKBPL GHITM RNU6-842P MRPL11 RTCA GRIPAP1 E2F4 ANKRD11-AS2 KPNA1 FKBP11 AGO3 FBXO3 LYRM7 FARS2 AIFM1 CD164 ZDHHC16 TRAFD1 HMOX1 NDRG1
ZNHIT6 HACL1 SNRPA1-DT BIN1 TAOK2 SETDB2 INO80D TMEM123 SPC24 GAS2L1 PLEKHG4 ERMARD UBA5 STK4 ACAA1 SMURF2 TLR4 ENSG00000258539 GNB5 SP6 SSBP2 KANSL3 KLHL5 PAICS SPAG9
TOP1 AC009133.2 COG5 KDM5A SP100 MYL12B CCDC126 OPN3 NDNF AC013394.1 ENSG00000267047 CNST NQO2 SQLE-DT TGDS CETN3 AC018653.3 EVA1B GAR1 ZNF569 ANKRD17-DT TPM4 RRBP1 ENSG00000276805 SEC63
PPP3R1 ATP11A ARHGAP32 BTG1 ENSG00000271430 FKBP8 TYW3 SACK1G AC103591.3 ATP5MC2 STIM1 NEAT1 AL451085.1 CDCA5 ADIPOR2 HSD52 PHLDA1 TRIM68 RNLS SLC43A1 BICRA LYRM4 WDR31 AC001226.1 ENGASE
H2BC21 MYCT1 SYT14 ENSG00000259068 MFN2 LYPD6 RPS27 TEX2 N4BP2L2 PYROXD2 MYO1E DDIAS FURIN LOC100652758 LETM1 YWHAE ACAD10 AL450468.2 ENSG00000267532 GTF2F1 NINJ2 LINC01089 NRDE2 SEMA3B PARP9
PSMD2 MRM2 GLCE MSMP SOD1 SMG1 EFHC1 ZNF764 DANCR FBXL17 AL359397.1 KIFC2 KBTBD6-DT PSMB3 PACSIN2 ZBTB48 DNAJC10 SSR3 TRPT1 DNAI1 AL162231.2 RPPH1 DNTTIP1 AL645941.3 VPS37C
ARG2 CYCS FGF18 RAB23 NAA40 C17orf67 CMPK1 ZNF544 SMOC1 ENSG00000235945 ADCK5 SDE2 LINC00642 ST7L MICU2 RPL41 OARD1 VPS4A ENSG00000283189 CHLSN ZNF761 MTA2 LZTS3 GTF2IRD1P1 ABCG2
RBL1 ZNF324B SFT2D1 TP53BP2 ENSG00000215154 MAFA CHN1 HYI ABI3BP TRAPPC3 TAPBPL EIF2AK3-DT HECTD4 LOC101928053 MTSS1 ZNF616 ENSG00000267022 AC090409.1 BSDC1 MICOS10-DT AC010319.3 KCTD14 TIMCC COX7A1 SPG11
TCIRG1 TTC28-AS1 INAFM2 TCAIM RNMT UBQLN4 TTLL6 NFKBIE SRPRA APAF1 PTPRB WDR26 TRBV27 MTIF3 RBM6 LETR1 ENSG00000259712 TWSG1 FGFRL1 ENSG00000244879 PIK3IP1 UVSSA MLLT1 ENSG00000100101 BNIP1
RPS19 UBE2G1 PITPNA-AS1 LCIIAR FBXL5 FBXO46 TRIM67 NUF2 ENSG00000278966 MRPS18A MTF2 QRSL1 RFFL RFX1 LINC01144 TUBGCP2 RNF121 RBMXL1 AC093916.1 UQCRBP2 INTS9 CDON AC011445.2 ENSG00000265799 AC069185.1
DST PRR4 MAPRE2 YIF1A HEXIM2 FZD9 MYH9-DT CUEDC2 H2BC4 KCTD5 SPTBN4 ENSG00000259164 THAP7 POLR3F TET2 EIF4G3 EP400P1 FLRT2-AS1 SLTM DET1 FBXL3 MRPS18B CLEC1A LINC00471 NF2
HSD17B14 ENSG00000186301 TFB2M RNU6-9 NDRG2 SNHG16 CAPN15 ODAD1 FAAP100 MRPS30-DT YAE1-DT E2F1 MRPL54 CTSS FLVCR1-DT STK16 RAVER1 SNHG1 AC009163.7 CEPT1 GPT2 MEGF8 CCDC159 GNPTG BROX
SYNCRIP KIAA1671-AS1 ENSG00000235790 LOC124902629 LINC01686 ZNF589 SELENOI MMP16 ITGB1BP1 RHOF ENSG00000281769 HAGLR PFKL EIF4G1 MRPL30 RBFOX2 RNF103-CHMP3 STEAP2-AS1 RPS8 EXO5 TMED5 ENSG00000274922 NAA16 SSH3 C15orf61
ARAP1 GLRX2 LYPLA2 AC092435.1 ADD3 MCM3 TONSL ENSG00000235420 ITGB5 POC1A RNU1-2 SLCO5A1-AS1 MT-ND4 CHEK2 ENSG00000269961 NFAT5 ZNF860 C10orf95-AS1 RANBP6 AC023509.3 SLC35E1 ZNF785 ZNF76 ENSG00000215237 RMND1
AC004263.1 AC006483.2 SHE ENSG00000279764 RNU2-37P SMAD1 FMC1 ENSG00000259347 NUP88 DUSP23 COA6 AK1 USP22 ATAD2 AC074011.1 RBPJ CELF1 FLNC-AS1 GREM1 TMEM204 PTPRA ZYX ENSG00000240790 CCDC170 EIF3H
RPL12 ANKRA2 SPESP1 SH3TC1 YIPF3 FBN2 NOS3 ENSG00000259285 CCS HLA-C ENKD1 OTUD6B-AS1 MIR638 CENPU ZBED8 LYAR MMRN2 OGT NPDC1 FGD4 TUFM TMEM52 AC069213.1 CUL3 WASL-DT
MBD4 APOL3 CHSY1 EEF1G LSG1 THAP1 PRICKLE1 AC087749.2 DCLK1 GATAD2A AC098934.4 ASB16-AS1 PRKCD ZBTB9 PMF1 CAPN1 ANKIB1 FRG1-DT ENSG00000229539 DDX59 ENSG00000257252 RPS10 ENSG00000278050 CFAP54 DACT3-AS1
KCNAB1 DACT3 IRAG1-AS1 CALM2 AC068473.5 NXF1 ZNF576 RPL36AP14 GGA2 SNAPC2 BRAP HNRNPH3 FST TRAK2 ITSN1 KIF22 LHFPL2 ARNT IFI27L1 MLKL EIF5 ENSG00000261423 CORO7 DDX19B AC004156.1
APLF CLPX PAK2 BICRAL C17orf114 TRAF3 GORAB RHOB PNPLA6 ABI2 NDUFS1 FN1 ENSG00000279742 MICAL3 PRR11 ZBTB20 ENSG00000225727 SNX11 AMD1 PLEKHA7 ITGB8 DIAPH1 SAP30-DT AC113398.2 MIR3681HG
ABITRAM IGFLR1 SLC20A2 CIZ1 FOXO3 RASSF5 AC004771.3 ODF2 OXSM AC093620.1 PIGS SSBP4 EMC9 STUB1 MSL3 COQ5 KLF13 SLC68A1 TSNAX INPP4A TMEM63B HNRNPA3 DPAGT1 PLK3 PALM
ZNF706 AP000915.2 FAM43A NARF MAP3K14 ENSG00000232104 PCYOX1L CD22 TTC23 TYSND1 GSK3B-DT FAM107A NIF3L1 ENSG00000261147 TRMT13 CAPN7 SMIM14 ACSS2 BAX CAMK1G PARN SNRPF-DT ENSG00000256073 IL32 PSMD3
NIBAN3 F8 KHK CSAD TRMT6 BID VTRNA1-2 ZBTB7C COA6-AS1 FGF5 AP003419.3 EEF1AKMT2 ENSG00000224321 TDG RBCK1 SGK3 MTMR14 SLF2 MICB CHD4 MTPAP FIGNL1 ANAPC1 ZC2HC1A INSIG2
OXLD1 PCF11 RAB11FIP1 ACOT13 OSBPL10 NDOR1 TGIF2 CRIPT ENSG00000259003 LOC105369147 GBA1LP MAPKAPK3 BATF3 ENSG00000251405 CARS2 NBR1 C1orf35 EIF2B2 PFDN4 TMEM217 ENSG00000188223 ENSG00000188365 H2AC15 PAGR1 ENSG00000277602
COMMD4 NIBAN1 MMP24OS PIRAT1 TMEM231 CHCHD5 HSPA2-AS1 SECISBP2L TSC22D2 AP2M1 HIC1 FAM151B-DT PYM1 MPP1 S100A2 EME1 NDUFB4 SLC25A35 MBOAT2 CLSTN3 CSF3 XPO1 ENSG00000268400 DGKZ UMAD1
NME1-NME2 BRK1 GNPDA1 FZD1 DDIT3 ENSG00000214145 MIR199B MPND LOC124905134 RICTOR ENSG00000273184 GNG11 NDRG4 HAUS7 LYRM1 CBR3 REPIN1 IREB2 FUBP1 BLMH H6PD AC087289.2 TCF4 CRIM1-DT SLC30A1
SDHB SUN2 PPP2CB KPNA5 ENSG00000225940 CD93 CACTIN-AS1 NUP205 ARHGEF37 ATPAF2 ENSG00000249085 ENTREP3 DCAF16 GCC2 ERLIN2 PTGES2 TBL1X USP7-AS1 FCSK CYB561A3 PNP CEBPZ BTN2A1 UQCRFS1-DT EFNB1

Factor: O43245
